Transcription factor: THAP10 (THAP domain containing 10)
Species: Homo sapiens
Database: ChEA3 tissue library, colon
Content: genes co-expressed with the factor in samples of this tissue

Co-expressed genes (300):
PSMG1, INTS13, POLR3F, RPP40, CENPQ, MND1, TEX30, RAD51AP1, RDM1, CBX3, CENPU, CDC45, PRIM1, CENPN, EXOSC8, ABITRAM, CENPH, PCNA, KNSTRN, CEP55, RPF2, DSCC1, MRPS10, YEATS4, ACTL6A,
PPIA, PAIP1, ENOPH1, CKAP2, NDC80, CCNB2, FANCI, RSL24D1, EIF3J, PDCD5, RPAP3, HSF2BP, SF3A3, RIBC1, TMEM237, UBE2T, ATAD2, SAMD15, SSBP1, CENPA, CDK7, TRMT6, SKA3, ORC5, EIF2S2,
OLA1, TRIP13, NIFK, NANP, RCC1, ZNF473, CCNA2, C4orf46, TRMT10C, JADE3, GFM2, NAA20, THNSL1, EIF3B, HSPA9, XTBD1, TIMM23, ZW10, RAD54L, ATPSCKMT, TIPIN, BTF3, CDC25C, PARPBP, NCAPG2,
CSE1L, TOMM34, GNPDA1, ZNF138, HAUS1, NQO1, CPSF3, BTF3L4, NUDCD1, MED21, EIF2S1, SNRPB2, RAN, MRPS27, PSPH, CDKN3, EBNA1BP2, HMMR, RFC4, CDCA8, RIOK1, RFC3, SYT8, MSL3B, CSTF2,
AKIP1, KIF23, RFC2, NUDT21, PLAA, NSUN2, FEN1, SUV39H2, DENR, WDR53, MSANTD4, RPL23, EXO1, BUB1B, ABCF2, PSAT1, TTK, SFTA2, CCT6A, DDIAS, MAD2L1, POT1, LRRC42, CDK1, CCT4,
PPP1R8, PSMA1, DCAF13, TARS1, NUSAP1, PIGW, MZT1, RINT1, SNRPE, RACGAP1, SSB, ATP5MF-PTCD1, SLC25A14, G3BP1, TRIB3, POP7, GARS1, MCM6, IRX2-DT, PPIL1, ARHGAP11A, PRC1, PIERCE1, ANLN, GLRX2,
TSN, ECT2, BUB1, LRR1, RPE, HROB, RCBTB1, EEF1E1P1, POC5, CHEK1, BRIX1, DTD1, PLK4, CCT2, NAA35, SSX2IP, FUNDC1, NAA50, PGM2, MTFR2, KIF4A, PPAT, ACTRT3, PFDN4, RNF6,
NCAPH, UTP14A, NEIL3, MRPL15, INTS7, RFXAP, AASDHPPT, TEAD4, DBF4, SHMT2, AC004381.6, NEK2, POLR1D, NOC3L, PSMD12, RRP15, MPHOSPH10, DHCR7, DLGAP5, MRPL58, WDR76, TSR1, DONSON, IARS1, POLA2,
CDC7, NOL11, GTF3A, GTF2H3, CDCA2, GRPEL1, IPO7, RAD51, CKS1B, SLBP, ZNF572, ETF1, PAICS, ZNF146, DARS1, DTL, NUP58, MRM2, GLMN, MRPL17, EPRS1, FAM241B, SHCBP1, FANCB, RPL27A,
MRPL3, RPL37, SURF2, DCUN1D5, NUDT15, SMC3, SUPT16H, BTF3L4P2, CDK8, LRRC40, ERGIC2, ACYP1, CDK2, IPO5, CKAP5, CSTF3, PSMC1, FAM89A, PALB2, PSMA5, AURKA, PSMC2, PSMD2, CTPS1, ZNF860,
PDAP1, SUZ12, YARS1, UBE2V2, GEMIN5, TRMT10A, GART, KIF11, MIS18A, SPDL1, CKAP2L, CLP1, TPX2, EIF3E, ZWILCH, NEDD1, CCDC33, ZFAND1, GPR152, RPP30, CCNB1, CDK4, HTATSF1P2, KIF2C, NARS2,
TRUB1, PUS7, SERBP1, MRPL19, MSH2, NDUFAF1, WBP4, ALKBH1, CETN2, PBK, CEBPZ, HOXC4, CEP72, CCT3, ARL13B, DDX21, JPT2, DCLRE1A, SWI5, H2AZ1, ARMC1, APTX, RHEB, NUP160, HEATR1
